Organism: Mus musculus
Source: DIANA-TarBase v9

Targets supported by HITS-CLIP (37):
Epha4, Rassf1, Cct6a, Tent4a, Arhgap31, Rad54l, Gigyf1, Csnk1g2, Dcun1d3, Zbtb38, Setd7, Cep120, Zfx, Zfp827, Tnpo1, Prkaca, Ccny, Mysm1, Dnajc16, Ikzf4, Celf1, Eif2ak2, Nsd3, Pard6b, Sdc1,
Rap2c, Auh, Socs1, Chd7, Plagl2, Yeats2, Setd1a, Samtor, Aff4, Srsf2, Zfp280b, Rpa2

microRNA: mmu-miR-3103-5p
